microRNA set: mir-3170
Organism: Homo sapiens
Source: miEAA, miRBase Family precursor

microRNAs (1):
hsa-mir-3170
